# Highly expressed in Beta cell derived

Organism: Mus musculus
Source: miEAA, Cellular miRNAome Highly expressed mature

microRNAs (4):
mmu-miR-200c-3p, mmu-miR-21a-5p, mmu-miR-7b-5p, mmu-miR-375-3p
